# negative regulation of inclusion body assembly

Organism: Canis lupus familiaris
Source: Gene Ontology annotations
Aspect: biological process
Evidence codes: IEA electronic annotation

Any process that decreases the rate, frequency, or extent of inclusion body assembly. Inclusion body assembly is the aggregation, arrangement and bonding together of a set of components to form an inclusion body.

Genes annotated directly: involved in, IEA (4):
- DNAJA4 (DnaJ heat shock protein family (Hsp40) member A4)
- DNAJB1 (DnaJ heat shock protein family (Hsp40) member B1)
- DNAJB8 (DnaJ heat shock protein family (Hsp40) member B8)
- HSPA2 (heat shock protein family A (Hsp70) member 2)

Further genes annotated to more specific terms (1):
SORL1

Identifier: GO:0090084
Parent terms: is a negative regulation of cellular component organization; is a regulation of inclusion body assembly
Regulates: negatively regulates inclusion body assembly
Child terms with annotated genes: negative regulation of neurofibrillary tangle assembly (1)
